Phenotype: normal nuclear pore density
Species: Schizosaccharomyces pombe
Database: PomBase single-locus phenotype annotations
Description: A physical cellular phenotype observed in the vegetative growth phase of the life cycle in which a cell contains a normal number of nuclear pore complexes.
Identifier: FYPO:0003750
Synonyms: normal NPC density; normal nuclear pore complex density; normal nuclear pore density during mitotic cell cycle; normal nuclear pore density during vegetative growth; nuclear pore complexes present in normal number; nuclear pores present in normal number
Parent terms: is a normal subcellular component during vegetative growth

Genes whose perturbation gives this phenotype (6):
- cdc25 (protein tyrosine phosphatase Cdc25): cdc25-22 (amino_acid_mutation, Not assayed or wild type, microscopy) PMID:35354597
- brr6 (nuclear envelope protein Brr6/Brl1): brr6.ts8 (amino_acid_mutation, Not assayed or wild type, microscopy) PMID:22042620
- atg8 (autophagy-associated protein Atg8): atg8delta (deletion, microscopy) PMID:35354597
- atg1 (autophagy serine/threonine protein kinase Atg1): atg1delta (deletion, microscopy) PMID:35354597
- wee1 (protein kinase Wee1): wee1-50 (amino_acid_mutation, Not assayed or wild type, microscopy) PMID:35354597
- npp106 (nucleoporin Npp106): npp106delta (deletion, microscopy) PMID:9372936
